ZNF547 (zinc finger protein 547)
Homo sapiens, ChIP-Atlas target genes

Method: ChIP-seq peaks within 1 kb of the transcription start site, averaged over public experiments; at most 1,000 genes are listed

Genes ranked by mean peak score (1000):
NPAS4, IQSEC3, XKR7, INSM2, POLE4, HTR5A, RAB37, CPLX2, CELSR3, RANBP3, CXXC1, CHGB, PTPRS, BARHL1, LEMD3, GLRA1, GCFC2, PMS2, AIMP2, EEF1AKMT1, RABGGTA, NTSR2, L1CAM, SF3A3, PCNA,
MTRNR2L2, TMCC2, KATNA1, SCRT1, RNF130, EPHA10, STX16, SPOP, TRIM44, CDIP1, SLC7A6OS, PRMT7, HEMK2, MTRNR2L8, IKZF3, CEP295, ARFGAP3, TIGD1, EIF4E2, SNAP25, NOC3L, PSMD8, POLR2J3, HMGA1, ENOSF1,
DTD2, CASC3, SCRT2, ANKRD36, ODC1, SLBP, NSFL1C, HDAC2, UBE2Q1, MAPK8IP2, ANKRD36C, LHFPL5, SHTN1, HBQ1, HPCA, ZFYVE27, RBM28, GMNN, PHF3, GTF3A, RPL31, SRRM3, DNAJC11, LRP2BP, ANKRD37,
H4C12, MED23, KDM3A, E2F6, TMEM106B, STK25, HDAC4, SRSF1, KLF11, PTDSS1, MTERF3, AATF, CCDC92B, EIF2D, PTP4A2, EVI5, SAYSD1, ABCC6, TUBGCP3, ZSCAN30, PGRMC2, CMTR2, MIPOL1, KCNK12, AGPS,
UNC80, ANAPC11, ALYREF, NHLRC1, SLC25A10, DPY19L4, EPM2A, CHRNB2, PLA2G15, SLC25A21, CDCA7, DHDDS, RFC1, PIK3R3, ZNF527, VRK2, MSL2, VGF, TASOR, RNF11, ENO1, CCNL1, HDDC2, SNRPB, RMND5A,
HECTD1, UTP11, USP14, SLC39A3, RNF227, FAM227B, DTWD1, PET117, NCOA5, KAT14, RRP1B, HSF2BP, SPAG4, EFCAB13, PRKDC, MCM4, ABCA3, MMP24, HEATR5A, DDX1, NUF2, USPL1, HMGB1, SLC30A1, LAMP1,
PEX3, ADAT2, LCLAT1, WDR36, MRPS31, SEH1L, LOC112694756, ANKAR, VPS29, RAD9B, ZNF292, MOB4, SST, MFF, DHRS4L2, DNAJC6, CERS6, LMCD1, INTS7, DTL, TCFL5, BCL7B, NAA20, H4C11, GTF3C3,
TARS3, SMAD5, RNF38, RBM12, CPNE1, MCM9, ZCCHC3, STXBP6, FILIP1L, CDK5RAP1, DHX40, VPS16, PCED1A, LOC100421372, HSPA14, CDNF, COCH, AIP, CCDC88A, ARMC3, METTL9, AARS2, TM9SF1, SRP19, KANSL3,
CNPY3, NEURL2, CTSA, RSPH3, TENT4A, ZBTB35, GINS1, PLLP, MRPL44, DCP1A, AKAP10, CPPED1, KANK1, TOMM34, SNRPB2, COPS6, RPS7, PLEKHM3, WTAP, SOD2, RETREG2, PLD6, CNPPD1, LACC1, CCDC122,
GOPC, NME1-NME2, NME1, ZC3H6, RAD50, PEDS1-UBE2V1, PEDS1, CFDP1, PSMD3, COPS7B, ADI1, ZNF277, TMEM242, SCFD1, RNASEH1, DOCK4, SCAPER, NBPF1, ZFR, EEA1, SEZ6, SLX9, ZFP14, GDAP1L1, TRIP4,
ATR, WDFY1, CYB5R4, ITPRID2, TCAIM, GDI2, DNAH14, COQ9, CIAPIN1, FANCL, ZSWIM7, TTC19, ANK1, ANKRD36B, ZNF783, THUMPD2, WASHC2C, ZNF337, TMEM248, HES3, PGRMC1, NME6, CFL2, RBL1, MED31,
C17orf100, MTHFS, VTA1, PPP1R3C, NMBR, MAD2L1BP, SLC12A5, NUBP1, MTF2, CPQ, NPRL2, CYB561D2, PRKAR1A, ARFGEF2, H4C3, BCL7C, ATRN, PHF1, GNPDA2, G2E3, WDSUB1, SLC25A13, POGK, ATP5F1E, PNPT1,
MTHFD2, FOXRED2, BRMS1L, NANP, LDHA, C1orf53, RPL37, RBM45, EIF4A3, C14orf119, ANO10, ACIN1, ABHD5, PMVK, FRA10AC1, SRSF6, LRRC59, ESYT3, BMS1, SUPT3H, TBC1D13, RANBP2, PHF20, DCAF10, PGBD5,
RDH14, FMNL3, MTIF2, GATAD2A, STT3B, CIMIP6, SPOPL, GGACT, TMEM186, DYNLT2, PMM2, ERMARD, THOC3, LUC7L, FRG1, USP30, G6PC3, KRI1, TACO1, POLR3E, GPCPD1, EBAG9, TEX14, RAD51C, KAT5,
SMAD2, OGDHL, HLCS, PKIG, MIA2, URGCP, UBE2D4, UBE2V2, THUMPD3, MOGAT1, THNSL1, NAE1, GTF2H2, SYNCRIP, OPA1, NDUFAF5, MARCHF7, GDAP1, ESF1, CDC16, SUGP2, ARMC6, H4C15, H4C14, C10orf88,
ZNF280D, SMPD2, SLC35F5, RAB4A, PPIL6, NDUFS3, KBTBD4, CNTRL, CHGA, C5, NSUN5, NDUFS7, H1-2, TATDN3, RAD54L2, NSL1, NPPB, MSH5, HSPE1-MOB4, HSPE1, HSPD1, TEX19, ZCCHC7, TRIM67, PLD3,
IPO4, C19orf47, GTF2H2C_2, TMEM222, STX18, BOLA3, MRPL3, SMIM10L2B, NMT2, MRPL58, NDUFA10, DHRS4, FAM120B, PAQR7, PUM2, DDX19B, SCGN, NOL7, LAMTOR5, STMN3, KIAA1958, HPS5, GTF2H1, HSDL2-AS1, RPIA,
PTPRN, METTL1, MAPK8, EEF1AKMT3, COMMD1, CCT4, GORASP2, TTC1, INPP1, SNRPD1, SLC44A1, CDK5RAP3, SULT6B1, CEBPZOS, XYLB, ACYP2, ZFP1, PLEKHG4, OLA1, EXD1, CHP1, CD302, CCNJ, ZNF23, TTPAL,
SLC38A4, SLC25A36, HNRNPF, GGA2, ADGRG6, MARCHF8, H3C3, VARS2, UCKL1, PCMTD2, MCUR1, PGCKA1, MTHFD1L, ZNF879, ATIC, L3HYPDH, JKAMP, TMEM230, PSMF1, PODXL2, FITM2, ZSCAN12, XRN2, STAT3, PPP1CB,
USP40, NR1D1, LTV1, TMX3, SEC11A, NUP155, LOC100287896, LIPT2, CCDC102B, USP42, PCIF1, MRPL27, FAM228B, EME1, TOB2, USP37, TEX10, CNOT9, XKR9, LACTB2, CCDC83, ROMO1, PCID2, NFS1, LRRC58,
EPOP, CUL4A, HINT3, EAPP, ACAD9, NUDT15, NET1, TSEN15, TBC1D15, RBSN, XPO5, POLH, EZH1, DENND6A, ALG1, ZBTB9, DNA2, ARHGDIA, CTDSPL, RABL2B, MRPL21, IGHMBP2, TOP3B, HERPUD2, AK2,
ZNF71, SANBR, DMAP1, CKLF-CMTM1, CKLF, ZNF84, RIOK1, CFAP43, CAGE1, ACTR5, LRRC37A3, FOXJ3, ANKEF1, TEFM, RMDN2, COG2, CHRM4, AURKAIP1, RBM18, MRRF, ATP6V1B2, SVOP, SIRT5, RPS15A, FAM133B,
COPS7A, ACSL3, AAR2, BOLA1, UFL1, MRPL40, MLLT1, HIRA, TSHZ2, SLC35A3, MICU2, PRMT5, NCOA7, TOP1, ELOVL3, SERPINB1, RRN3, CYP20A1, CCT2, PMS1, ORMDL1, CLK4, DNPH1, CCDC34, NT5DC1,
RTF2, MLH3, IMMT, TAF1B, PYURF, POLR2D, PIGY, NEK3, LATS1, HERC3, SLC24A1, INTS14, ATP7B, ALG11, ZNF219, PGAM5, FUCA2, FAAP20, EIF3CL, EIF3C, CBFA2T2, TRMT6, TINF2, PSMD7, MCM8,
RAP2B, LRP6, FERMT1, FAM177A1, EIF2AK1, DIABLO, CTR9, TOMM5, SLC35H1, PFDN4, MDM4, ENTPD6, ZNF341, OXA1L, NRL, ERN1, MSH6, HAUS4, GFPT1, CD320, CC2D1A, C1QBP, BRME1, ARL2BP, ZKSCAN8,
TDP2, HLTF, CPSF1, ACOT13, ZNF749, TRMU, INTS12, GSTCD, THAP5, ONECUT1, NDUFA12, DNAJB9, CTNNBL1, ZNF473, VRK3, FAABTP, ARL6IP1, AMZ2, PARK7, VDAC3, EFHD1, DUS2, DDX28, WDR35, TGFBR2,
SCAMP5, FER, UTP18, MBTD1, DUS1L, WFDC3, E2F1, DNTTIP1, AGK, TBCD, MAP1S, DCAF11, CRLS1, ZNF383, TSN, RPL5, PPIP5K2, NT5C, MSH2, GMCL1, GIN1, FANCA, ACBD6, POLR3B, POLR2C,
MXD1, DARS1, CLN5, TSPAN10, NPLOC4, MTCH1, C5orf63, FAAH, EPS8, TMA16, FGFBP3, EXOC2, EIF2B3, NUDC, IFT38, CENPS-CORT, CENPS, CALM1, RWDD1, PPIL1, PDE7A, NOM1, HAAO, FBXO17, SCAND1,
MTX2, PDCD2, NCOA3, CSTPP1, SNF8, NFYC, GLS2, EZH2, DDX42, CCDC47, BPTF, SNAI1, SLC35B3, PAQR4, FOCAD, ZNF790, ZBTB45, TMEM18, TIGD2, DIDO1, CEP83, TMX4, LEMD2, TOLLIP, THTPA,
HM13, ZNF644, WRNIP1, TSEN54, SLC25A28, SFT2D3, POR, PDE4C, FAM162A, CEP68, MIX23, CASKIN2, SEC62, PIGU, TXLNA, SNUPN, AP5S1, TFRC, SF3A2, PTGES3, PLEKHJ1, PGBD2, MMAA, C15orf61, PIGF,
PCNX4, NADK2, GRPEL1, CRIPT, BAG2, ZNF778, PFN2, PDP2, GCA, UBE2D3, TATDN1, SMG1, NDUFB9, HNRNPA0, FBXW8, DESI2, CISD2, ZNF773, USP4, SNX5, POLM, NHEJ1, MGME1, KRR1, COPS8,
APMAP, ACTL6B, NFAT5, E2F3, WDR45B, RPS20, PSME3, POLR1B, MAP1LC3B, FBXO31, COA3, CNTD1, AHCY, ABT1, H1-4, ZNFX1, PPP1R3E, NUP62, NOP14, MPHOSPH10, MCEE, IL4I1, GRK4, FOXN2, CENPA,
ATF5, PRR3, PPT1, PC, GNL1, TXNDC15, TMEM41A, CCDC138, ACY1, POLR3G, NCK1, MBLAC2, SEC23A, RPL37A, POFUT1, PLAGL2, HEXA, DDX56, CSE1L, SDHAF4, PTPDC1, PHOSPHO2, PALB2, DCTN5, CUL7,
CTNNB1, CFAP210, TBC1D32, SKP1, XRCC5, WASHC4, TXNRD3, RSL1D1, R3HCC1, PYCR1, KCTD5, HHIPL1, EXOSC6, CCDC85C, UNC50, TANK, SEZ6L2, NAGK, COA5, BCL2L11, ASPHD1, ZC3H8, TTC9C, TMEM131, SGF29,
HNRNPUL2, RGS2, NDUFAF1, DHRS4L1, DERA, PRMT3, PPM1M, CTSH, TMEM14B, SPNS1, SNX17, REX1BD, NUP50, ITFG2, IDH3B, EIF2B4, USP53, UQCC1, TMEM268, PSME4, ING5, GRM1, DYNLRB2, TRA2B, PM20D2,
MTO1, ELOVL1, DNAJC10, BAIAP2, SCOC, POLR1F, MRPS35, GTF2H2C, CCDC91, OVCA2, NRSN1, ALG10B, PNPO, ZMPSTE24, SOS1, SNX6, SLC7A5, NABP1, MTHFD2L, MRPS5, PEX39, AMMECR1L, PRELID2, PKP4, MANBAL,
HES6, FBXO33, APOB, SMARCD2, PRKRA, PJVK, TTC32, SCAF11, PFN4, CRH, ATP5MC2, TRMO, RAB5IF, PCK2, MTMR2, MTCH2, MRTFB, CPE, CIPC, CHEK1, SDR39U1, ALKBH3, PRORP, PPP2R3C, VPS36,
TM7SF3, SRP68, PSMA1, PDE3B, MRPS26, CARMIL3, C8orf82, TXNDC5, MIS18BP1, MEX3D, MAPK6, ERLEC1, C5orf24, ASB3, TRPC4AP, NARF, MZT1, GCHFR, CWC25, BORA, ATP5MC3, ZSCAN26, TRPM7, RSAD1, PSMG4,
NBN, ZKSCAN2, PDHB, OSTM1, C7orf25, YEATS4, SIRT1, PDXDC1, NXF1, BIRC6, BICDL1, ZER1, METTL5, HESX1, GEMIN7, CSTF1, C6orf89, BICD1, AURKA, APPL1, TTC28, TRAM2, SUPT7L, SLC4A1AP, MITD1,
MAT2A, STAG1, MTHFD1, ZNF566, SFT2D2, ESCO1, DLGAP4, COX18, SPRYD4, RPL10A, PYGB, LAP3, DNAJC25-GNG10, DNAJC25, ZNF438, SYP, MKRN2, MBIP, FUS, FTCDNL1, EIF4ENIF1, DPY30, ZCWPW2, TCF25, PDE12
